# mRNA export from nucleus (GO:0006406)

Organism: Drosophila melanogaster
Source: FlyEnrichr library GO Biological Process GeneRIF
Set type: genes linked to the term through PubMed papers that mention both

Genes (18):
- AGO3 (Argonaute 3)
- aub (aubergine)
- B52 (B52)
- betaTub56D (beta-Tubulin at 56D)
- Cbp80 (cap binding protein 80)
- fz2 (frizzled 2)
- Hsp70Bc (Heat shock protein 70 Bc)
- Iswi (Imitation SWI)
- LamC (Lamin C)
- Moe (Moesin)
- Nup98-96 (Nucleoporin 98-96kD)
- Nxt1 (NTF2-related export protein 1)
- Pfas (Phosphoribosylformylglycinamidine synthase)
- piwi (P-element induced wimpy testis)
- Pur-alpha (Purine-rich binding protein-alpha)
- Rae1 (Rae1)
- sbr (small bristles)
- Top1 (Topoisomerase 1)
